GO term: TRAPP complex
Species: Candidozyma auris
Database: Gene Ontology annotations
Description: A large complex that acts as a tethering factor involved in transporting vesicles from the ER through the Golgi to the plasma membrane. A TRAPP (transport protein particle) complex has a core set of proteins which are joined by specific subunits depending on the cellular component where a given TRAPP complex is active.
Identifier: GO:0030008
Synonyms: transport protein particle; transport protein particle complex
Parent terms: is a vesicle tethering complex; is a intracellular protein-containing complex
Aspect: cellular component
Evidence codes: IEA electronic annotation

Genes annotated directly: part of, IEA (4):
- B9J08_000941
- B9J08_000539
- B9J08_001318
- B9J08_002535
